Organism: Homo sapiens
Source: miEAA, miRPathDB GO Biological process mature

microRNAs (13):
- hsa-miR-200c-3p
- hsa-miR-491-5p
- hsa-miR-145-5p
- hsa-miR-4782-3p
- hsa-miR-181a-5p
- hsa-miR-222-3p
- hsa-miR-138-5p
- hsa-miR-206
- hsa-miR-218-5p
- hsa-miR-1294
- hsa-miR-1-3p
- hsa-miR-199a-5p
- hsa-miR-9-3p

microRNA set: neural crest cell development
